Organism: Homo sapiens
Source: miEAA, NPInter precursor

microRNAs (2):
hsa-mir-181c, hsa-mir-181d

microRNA set: MRPL46
